Compound: tolazoline
Species: Rattus norvegicus
Database: DrugCentral

Targets (6):
- Adra1b (adrenoceptor alpha 1B): pIC50 5.68; gpcr
- Adra2b (adrenoceptor alpha 2B): pKi 6.74; gpcr
- Adra2c (adrenoceptor alpha 2C): pKi 6.74; gpcr
- Adra1d (adrenoceptor alpha 1D): pIC50 5.68; gpcr
- Adra1a (adrenoceptor alpha 1A): pIC50 5.68; gpcr
- Adra2a (adrenoceptor alpha 2A): pKi 6.74; gpcr
